enzyme activator activity
Dictyostelium discoideum, Gene Ontology annotations

A molecular function regulator that increases a catalytic activity.

Identifier: GO:0008047
Parent terms: is a enzyme regulator activity; is a molecular function activator activity
Child terms with annotated genes: GTPase activator activity (135); acetyltransferase activator activity (2); cyclase activator activity (11); superoxide-generating NADPH oxidase activator activity (1); peptidase activator activity (5); kinase activator activity (28); phosphatase activator activity (6); DNA polymerase processivity factor activity (2); lipase activator activity (1); ubiquitin-protein transferase activator activity (3); recombinase activator activity (1); tRNA methyltransferase activator activity (1); cyclic nucleotide phosphodiesterase activator activity (1); nuclease activator activity (1)
Aspect: molecular function
Evidence codes: IBA biological aspect of ancestor; IDA direct assay; IEA electronic annotation; IMP mutant phenotype; TAS traceable author statement

Genes annotated directly (5):
- gpbA (G protein b): enables, TAS PMID:15563608
- dagA (PH domain-containing protein): enables, IMP (has input acaA) PMID:8089184
- atg1 (ULK family protein kinase): enables, IDA (has input UniProtKB:Q556J0) PMID:26246495
- gpgA (G-protein subunit gamma): enables, TAS PMID:15563608
- DDB_G0287243 (hypothetical protein): enables, IEA

Genes annotated directly: enables, IBA (10):
DDB_G0272158, utp14, DDB_G0272949, DDB_G0287823, DDB_G0280375, DDB_G0271308, DDB_G0277427, DDB_G0275529, acbd6, DDB_G0277559

Further genes annotated to more specific terms (191):
adrm1-1, adrm1-2, ak1, atg17, bub2, calA, carA-1, carA-2, carC, carD, cdc20, cdh1, cks1, cnrF, cycK, Dd5P4, DDB_G0267538, DDB_G0269052, DDB_G0269934, DDB_G0269982, DDB_G0270692, DDB_G0270856, DDB_G0270858, DDB_G0271288, DDB_G0271806,
DDB_G0271844, DDB_G0272038, DDB_G0273033, DDB_G0274041, DDB_G0274183, DDB_G0274211, DDB_G0274833, DDB_G0275075, DDB_G0275277, DDB_G0275337, DDB_G0275345, DDB_G0275401, DDB_G0275413, DDB_G0275421, DDB_G0275571, DDB_G0275603, DDB_G0275843, DDB_G0276395, DDB_G0276549, DDB_G0276867, DDB_G0276961, DDB_G0277675, DDB_G0277789, DDB_G0277967, DDB_G0278181,
DDB_G0278267, DDB_G0278897, DDB_G0279099, DDB_G0279511, DDB_G0279649, DDB_G0279655, DDB_G0279741, DDB_G0279937, DDB_G0280143, DDB_G0280165, DDB_G0280527, DDB_G0280955, DDB_G0281111, DDB_G0281137, DDB_G0281319, DDB_G0281627, DDB_G0281759, DDB_G0281809, DDB_G0281891, DDB_G0282055, DDB_G0282303, DDB_G0282575, DDB_G0282583, DDB_G0282941, DDB_G0282943,
DDB_G0283055, DDB_G0283057, DDB_G0283285, DDB_G0283625, DDB_G0284065, DDB_G0284177, DDB_G0284307, DDB_G0284825, DDB_G0284995, DDB_G0285073, DDB_G0285233, DDB_G0285401, DDB_G0285489, DDB_G0285563, DDB_G0285919, DDB_G0286173, DDB_G0286695, DDB_G0286817, DDB_G0287379, DDB_G0288323, DDB_G0288811, DDB_G0288949, DDB_G0288977, DDB_G0289033, DDB_G0289495,
DDB_G0289577, DDB_G0289735, DDB_G0289909, DDB_G0290597, DDB_G0291115, DDB_G0291510, DDB_G0292124, DDB_G0292148, DDB_G0292396, DDB_G0293234, DDB_G0295717, DDB_G0295827, DDB_G0302588, DG1105, elmoB, elmoF, fray1, fray2, gacA, gacC, gacD, gacE, gacEE, gacF, gacFF,
gacG, gacH, gacI, gacJ, gacJJ, gacK, gacL, gacO, gacP, gacQ, gacR, gacS, gacT, gacU, gacV, gacW, gacX, gacY, gacZ, gapA, gefA, gefH, gpaD, gxcDD, hop2,
lkb1, lst8, lvsF, mgp2, mgp3, mgp4, mobA, mobB, mobC, ncfA, nfaA, ngap, pcna, pdkA, pdkB, pex12, phgA, piaA, pikA, pikB, pkbA, ppp2r4, psmE3, psmE4, psrA,
rab1A, rapA, rapgap1, rapgapB, rasC, rasG, rgaA, rplP1, rplp1B, sec23, smkA, tbcD, tbck, xacA, xacB, xacC
